Organism: Rattus norvegicus
Source: Rat Genome Database, Mammalian Phenotype annotations

Genes whose perturbation gives this phenotype (7):
- Gper1 (G protein-coupled estrogen receptor 1): PMID:30354811
- Ren (renin): PMID:21242461
- Clcn6 (Cl-/H+ antiporter 6): PMID:24006081
- Bmal1 (basic helix-loop-helix ARNT like 1): PMID:32306766
- Rarres2 (retinoic acid receptor responder 2): PMID:29906243
- Adamts16 (ADAM metallopeptidase with thrombospondin type 1 motif, 16): PMID:23185005
- Camk2n1 (calcium/calmodulin-dependent protein kinase II inhibitor 1): PMID:31327268

Phenotype: decreased systemic arterial diastolic blood pressure
abnormal decrease in the pressure in the arteries between heart beats when the heart is relaxed
Identifier: MP:0006263
Synonyms: reduced diastolic blood pressure
Parent terms: is a decreased systemic arterial blood pressure
